Organism: Homo sapiens
Source: miEAA, GO Annotations mature

microRNAs (2):
- hsa-miR-20a-5p
- hsa-miR-140-5p

microRNA set: positive regulation of BMP signaling pathway (GO:0030513)
